# negative regulation of mitotic nuclear division

Organism: Bos taurus
Source: Gene Ontology annotations
Aspect: biological process
Evidence codes: IEA electronic annotation; ISS sequence or structural similarity

Any process that stops, prevents or reduces the rate or extent of mitosis. Mitosis is the division of the eukaryotic cell nucleus to produce two daughter nuclei that, usually, contain the identical chromosome complement to their mother.

Genes annotated directly (1):
- BMP4 (bone morphogenetic protein 4): involved in, IEA; ISS

Genes annotated directly: involved in, IEA (5):
BMP7, CHEK1, NME6, TOM1L1, TOM1L2

Further genes annotated to more specific terms (21):
- A0ACM8Q8X2
- RAD21 (RAD21 cohesin complex component)
- HASPIN (histone H3 associated protein kinase)
- TPR (translocated promoter region, nuclear basket protein)
- TTK (TTK protein kinase)
- BUB1B (BUB1 mitotic checkpoint serine/threonine kinase B)
- KNTC1 (kinetochore associated 1)
- TRIP13 (thyroid hormone receptor interactor 13)
- BUB1 (BUB1 mitotic checkpoint serine/threonine kinase)
- ZWINT (ZW10 interacting kinetochore protein)
- LOC780876 (MAD2 mitotic arrest deficient-like 1 (yeast)-like)
- MAD1L1 (mitotic arrest deficient 1 like 1)
- ZWILCH (zwilch kinetochore protein)
- BIRC5 (baculoviral IAP repeat containing 5)
- FBXO5 (F-box protein 5)
- SPDL1 (spindle apparatus coiled-coil protein 1)
- PLK1 (polo like kinase 1)
- ZW10 (zw10 kinetochore protein)
- LOC101904477 (ZW10 interactor-like)
- TEX14 (testis expressed 14, intercellular bridge forming factor)
- BUB3 (BUB3 mitotic checkpoint protein)

Identifier: GO:0045839
Synonyms: down regulation of mitosis; down-regulation of mitosis; downregulation of mitosis; negative regulation of mitosis
Parent terms: is a regulation of mitotic nuclear division; is a negative regulation of cell cycle process; is a negative regulation of mitotic cell cycle; is a negative regulation of nuclear division
Regulates: negatively regulates mitotic nuclear division
Child terms with annotated genes: negative regulation of mitotic metaphase/anaphase transition (21)
